Organism: Caenorhabditis elegans
Source: WormEnrichr library GO Biological Process GeneRIF
Set type: genes linked to the term through PubMed papers that mention both

Genes (25):
prmt-5, rtel-1, wsp-1, jmjd-5, rad-51, htas-1, mys-2, set-2, sumv-1, nos-2, nos-1, rfs-1, rbr-2, mys-1, nurf-1, hcf-1, htz-1, rpb-2, sig-7, ceh-22, dpy-21, ire-1, hda-1, xnd-1, helq-1

Gene set: regulation of histone modification (GO:0031056)
